protein localization to paranode region of axon
Gallus gallus, Gene Ontology annotations

A cellular protein localization process in which a protein is transported to, or maintained at, the paranode region of an axon.

Identifier: GO:0002175
Synonyms: protein localisation to paranode region of axon
Parent terms: is a protein localization to axon
Aspect: biological process
Evidence codes: IEA electronic annotation

Genes annotated directly (1):
- CNTNAP1 (contactin associated protein 1): involved in, IEA
